GO term: DNA-(apurinic or apyrimidinic site) endonuclease activity
Species: Saccharomyces cerevisiae S288C
Database: Gene Ontology annotations
Description: Catalysis of the cleavage of the C-O-P bond in the AP site created when DNA glycosylase removes a damaged base, involved in the DNA base excision repair pathway (BER).
Identifier: GO:0003906
Synonyms: abasic deoxyendoribonuclease activity; AP deoxyendoribonuclease activity; apurinic deoxyendoribonuclease activity; apurinic/apyrimidinic endodeoxyribonuclease activity; apyrimidinic deoxyendoribonuclease activity; deoxyribonuclease (apurinic or apyrimidinic) activity
Parent terms: is a DNA endonuclease activity
Child terms with annotated genes: class I DNA-(apurinic or apyrimidinic site) endonuclease activity (3)
Aspect: molecular function
Evidence codes: IBA biological aspect of ancestor; IDA direct assay; IEA electronic annotation; IMP mutant phenotype

Genes annotated directly (5):
- RPS3 (40S ribosomal protein uS3 RPS3): enables, IDA PMID:11561734
- APN2 (DNA-(apurinic or apyrimidinic site) lyase APN2): enables, IDA PMID:10806210; IBA
- NTG1 (bifunctional N-glycosylase/AP lyase NTG1): enables, IDA PMID:14500818; IEA; IBA
- APN1 (DNA-(apurinic or apyrimidinic site) lyase APN1): enables, IDA PMID:12767225; IMP PMID:1693433; IBA
- NTG2 (bifunctional N-glycosylase/AP lyase NTG2): enables, IDA PMID:14500818; IEA; IBA

Further genes annotated to more specific terms (1):
OGG1
